Transcription factor: BNC1 (basonuclin zinc finger protein 1)
Species: Homo sapiens
Database: ChEA3, GTEx co-expression library
Content: the 300 genes whose expression follows the factor's most closely across GTEx samples

Co-expressed genes (300):
ALOX15, LINC02360, UPK3B, AMMECR1, MSLN, MUC16, ZDHHC5, ANKLE2, SGO2, CSNK1G1, CASC20, GEMIN4, OTUB2, RALGPS2, CFAP20DC, OVOL1, FAM110C, IPPK, SFN, ARL4A, PHLDB3, ARL4D, CBX2, PPP4R1, CLCA2,
KRT5, PABPC1, ITLN1, HNRNPA1P33, CERS3, CDCP1, SLC10A6, TYSND1, CENPU, LYPD3, GRHL3, KDM5B, DCST1, KLK11, KLK8, RAET1E, LRRC8E, GPR87, CDK7, BAG5, REEP4, DR1, GJB5, PCAT6, CRYBG2,
RCOR1, AQP3, SACK1C, PGM2, RAB38, EIF6, ZDHHC3, LINC00592, SMPD2, SOWAHC, IQANK1, EZH2, HES2, KRT10-AS1, GRHL1, C6orf132, SLC25A43, CSNK2A2, CDCA4, SERPINB5, SQLE, NUP155, LINC00424, RAE1, LY6D,
GNAI3, PGLYRP3, PAQR7, TRIM29, TRIM16, PBK, IL18, SACK1H, UTP18, GSDMC, DSG3, IVL, RFWD3, LTB4R2, CEP76, CAPRIN1, FGFBP1, SACK1B, PTPN13, INO80C, SACK1F, EVPL, LAD1, CNOT1, CRYBG1,
TACSTD2, ACTL6A, DSG1-AS1, GMPS, EPHA2, FABP12, SMC6, TCF20, CSE1L, FBXW9, PKP3, IL36R, RNH1, MSL3B, ZMYND19, RCC1, TGM1, RANBP9, SPPL3, LINC01343, ZNF57, ZWILCH, RARG, TRIP13, TPRXL,
STK35, PSORS1C1, RAET1G, SLC28A3, ARF6, SULT2B1, DSC3, CPA4, SERPINB2, OVOL1-AS1, NECTIN1, TMPRSS11F, CCDC138, TMEM79, BICD2, FAM135A, TTK, ZDHHC13, TRIM13, DUSP7, LINC00958, RCC2, SOX15, SMARCA4, FABP5,
ETV2, SUV39H2, PLAGL2, DUSP11, DIAPH3, ALDH3B2, RNF168, NEK2, PLEKHN1, RNF19B, SCEL, SLC7A1, TMEM40, PIP5K1A, NECTIN4, AJUBA, ZNF750, KPNA2, RNF225, CAPNS2, TUBA1C, CSNK2B, NMU, EPHX3, PPL,
CARD14, OR4N2, JUP, PTTG1, S100A16, MEX3C, TECR, GLTP, WDR53, PSMG1, PROKR1, USP6NL, EPGN, KLF5, TTLL12, TUBB4B, FRMD6, TROAP, NCCRP1, RHBDL2, C12orf56, ADSS2, NIPAL1, VPS26A, DBF4,
RAB11A, C19orf33, HOOK1, MDFI, RAB25, COIL, TTLL5, SPATA18, SPTLC1, NUP188, GPC2, HOXA1, ISG20L2, RHOV, TP63, TMOD3, NFE2L2, IL20RB, MAPK6, BLZF1, S100A10, TMEM254, ELL3, SH3GL1, METAP1,
PKMYT1, PTBP3, SDC1, MIS18A, CCNB2, PIGN, TLCD3A, TPRG1, KIF2C, G2E3, KLK10, PERP, RBBP8, CCDC137, SENP1, SH3RF2, CTSV, CENPW, LINC01514, VARS1, PLA2G3, DCST2, CDC45, KLK7, GPRC5D-AS1,
LRRN4, CCDC120, S100A2, RNF139, GJB3, UBAC2, CUL3, PTK6, GJB2, CDKN3, AQR, IPO4, SACK1G, HSF2BP, MEX3D, ANKEF1, TTC7A, FOXM1, GTF2H1, IGSF3, ETV3, PLK4, SLC61A1, NRAV, HSPA4L,
PKP1, RMND5B, VCF1, ESPL1, LRRC37A11P, ACTR1B, RACGAP1, UPK1B, BNIPL, DDX39A, MAPK13, MIR205HG, VANGL1, PGPEP1, SPRR1B, PLEKHG4, HORMAD1, UVRAG-DT, LINC01940, DTX2, TEX10, YTHDF2, INTS6, CCT2, IRF6
